# autophagosome assembly

Organism: Candida albicans SC5314
Source: Gene Ontology annotations
Aspect: biological process
Evidence codes: IBA biological aspect of ancestor; IEA electronic annotation; IMP mutant phenotype

The formation of a double membrane-bounded structure, the autophagosome, that occurs when a specialized membrane sac, called the isolation membrane, starts to enclose a portion of the cytoplasm.

Genes annotated directly (3):
- RAD53 (serine/threonine/tyrosine protein kinase): acts upstream of or within, IMP PMID:38132782
- CAALFM_C112150CA (uncharacterized protein): acts upstream of or within, IEA | involved in, IBA
- MEC1 (protein kinase): acts upstream of or within, IMP PMID:38132782

Genes annotated directly: involved in, IBA (18):
- APG7 (Apg7p)
- ATG1 (serine/threonine protein kinase)
- ATG11
- ATG12
- ATG17
- ATG5
- AUT7 (ubiquitin-like protein)
- CAALFM_C100860WA (uncharacterized protein)
- CAALFM_C210470CA (uncharacterized protein)
- CAALFM_C302930WA (uncharacterized protein)
- CAALFM_C402670WA (beclin 1)
- CAALFM_C402950CA (uncharacterized protein)
- CAALFM_CR03220CA (cysteine protease)
- SHP1 (protein phosphatase regulator)
- SPO72 (Spo72p)
- VAC8 (protein anchor)
- VPS34 (phosphatidylinositol 3-kinase)
- YPT1 (Rab family GTPase)

Further genes annotated to more specific terms (7):
- ATG9 (autophagy protein)
- CAALFM_C103330CA (uncharacterized protein)
- YPT53 (Rab family GTPase)
- ATG18
- ATG13
- CAALFM_CR06520CA (Rab family GTPase)
- CAALFM_C405350WA (uncharacterized protein)

Identifier: GO:0000045
Synonyms: autophagic vacuole assembly; autophagosome biosynthesis; autophagosome formation
Parent terms: is a organelle assembly; is a autophagosome organization
Child terms with annotated genes: protein localization to phagophore assembly site (7)
